# negative regulation of vasculogenesis

Organism: Bos taurus
Source: Gene Ontology annotations
Aspect: biological process
Evidence codes: IEA electronic annotation

Any process that stops, prevents or reduces the frequency, rate or extent of vasculogenesis.

Genes annotated directly (1):
- UCN2 (urocortin 2): involved in, IEA

Identifier: GO:2001213
Synonyms: negative regulation of vascular morphogenesis
Parent terms: is a negative regulation of cell differentiation; is a regulation of vasculogenesis
Regulates: negatively regulates vasculogenesis
